Organism: Xenopus laevis
Source: Alliance of Genome Resources disease annotations
Evidence codes: IEA electronic annotation

Associated genes (2):
- gjb2.S (gap junction protein beta 2 S homeolog): implicated via orthology, IEA based on GJB2 (Hsa)
- gjb2.L (gap junction protein beta 2 L homeolog): implicated via orthology, IEA based on GJB2 (Hsa)

Disease: autosomal dominant keratitis-ichthyosis-deafness syndrome
A syndrome characterized by congenital deafness, keratopachydermia and constrictions of fingers and toes that has material basis in heterozygous mutation in the GJB2 gene on chromosome 13q.
Identifier: DOID:0060871
Synonyms: AUTOSOMAL DOMINANT KERATITIS-ICHTHYOSIS-HEARING LOSS SYNDROME; autosomal dominant KID syndrome; keratitis, ichthyosis, and deafness (KID) syndrome; KID syndrome
Parent terms: is a autosomal dominant keratitis; is a Keratitis-Ichthyosis-Deafness Syndrome
